Gene set: H3K36me3 kidney mm9
Species: Mus musculus
Database: Enrichr library ENCODE Histone Modifications 2015
Set type: genes marked by a histone modification in a cell type, from ChIP-seq
Resource: http://genome.ucsc.edu/ENCODE/downloads.html

Genes (1186):
0610009L18Rik, 0610039K10Rik, 0610040F04Rik, 0610043K17Rik, 1700007J10Rik, 1700008J07Rik, 1700034H15Rik, 1700034P13Rik, 1700039E22Rik, 1700045H11Rik, 1700048M11Rik, 1700067K01Rik, 1700094J05Rik, 1700101I11Rik, 1700102P08Rik, 1700109H08Rik, 1700119H24Rik, 1700120K04Rik, 1810009A15Rik, 2310011J03Rik, 2410002F23Rik, 2410006H16Rik, 2610528J11Rik, 2900092D14Rik, 3110009E18Rik,
3110021N24RIK, 4930413G21Rik, 4930442L01Rik, 4930455C13Rik, 4930486I03Rik, 4930533B01Rik, 4930565N06Rik, 4930579G18Rik, 4930594C11Rik, 4931403G20Rik, 4931431C16Rik, 4931440J10Rik, 4933406J10Rik, 4933411K16Rik, 4933439C10Rik, 5330439B14Rik, 5730408K05Rik, 5730480H06Rik, 9130221H12Rik, 9430060I03Rik, A830082N09Rik, A930013F10Rik, A930041C12Rik, Aamp, Abcc2,
ABP1, Abt1, Acaca, Ackr4, Aco2, Acox1, Acrbp, Acsm1, Acss2os, Actb, Actg1, Acy3, Adam1a, Adcy10, AF357399, Afg2b, Ager, AI837181, Akr1a1, Aldh3a2, Aldob, Alkbh3os1, Alkbh4, Alyref, Amdhd2,
Amh, Amn, Amot, Anapc11, Anapc2, Angptl7, Ankrd12, Ankrd2, Ankrd61, Ankrd9, Aoc2, Ap5b1, Apeh, Arap1, Arf6, Arfgap2, Arhgap5, Arhgdia, Armc5, Arpc5, Asah2, Ash1l, Aspa, Ass1, Aste1,
Atf4, Atp1a1, Atp1b1, Atp2a2, Atp5f1b, Atp5f1d, Atp5mc3, Atp6v0b, Atxn7l3b, AU040972, Aurkaip1, AV051173, Avil, AY074887, B3galt4, B4galt2, Bag5, Bax, Baz2a, BC005561, BC024978, BC029214, BC031181, BC048609, BC051226,
BC055324, Bcat2, Bckdk, Bhlhe40, Birc2, Bltp2, Bnipl, Brd8dc, Btf3, Btg2, Bud13, Bud31, C330013E15Rik, C730036E19Rik, C920021L13Rik, Ca2, Cacna1d, Calr, Casc3, Cbln3, Cbx5, Ccdc154, Ccdc186, Ccn2, Ccnl1,
Ccnl2, Cct2, Cct6a, Cd160, Cd68, Cdh16, Cdh24, Cdk9, Cdkn1b, Cdkn2aip, Cend1, Cep135, Cep95, Cfap119, Cfap141, Cfap97, Cfl2, Cflar, Chd2, Chd8, Chdh, Chml, Chmp2a, Chpt1, Chtf8,
Cimip2b, Cirbp, Cited2, Cldn25, Clec2d, Clp1, Cnih2, Cntd1, Cntf, Coa3, Coa8, Col11a2, Cops6, Coro1b, Cox14, Cox20, Cox4i1, Cox5b, Cox7a2, Cox7b, Cox7c, Cox8a, Cpeb4, Cpsf7, Cpt1b,
Cracr2b, Crot, Ctsk, Ctsl, Ctsw, Ctxn1, Cul7, Cxcr6, Cyc1, Cyp26c1, Cyp2j5, Cyp4b1, Cyth2, D17H6S53E, D4Ertd617e, D930015M05Rik, Dapk3, Daxx, Dazap2, Dbi, Dbp, Dcaf8, Dcun1d5, Dcxr, Ddah2,
Ddb1, Ddi2, Ddit4, Ddx24, Ddx39b, Ddx5, Ddx51, Ddx55, DEAR1, Derl3, Dmac2, Dnaaf9, Dnaja1, Dnaja2, Dnajc19, Dnajc22, Dnajc9, Dnase1, Dnase1l2, Dnd1, Dok3, Dqx1, Drap1, Dusp1, Dusp6,
Dvl2, E130102H24Rik, E130310I04Rik, E130317F20Rik, E230016M11Rik, Ears2, Eci1, Eef1a1, Eef1b2, Efnb3, Egfl8, Egln2, Eid3, Eif1, Eif1a, Eif1b, Eif2b4, Eif3c, Eif3l, Eif4a1, Eif4a2, Eif4ebp3, Eif4g2, Eif5, Elmo3,
Elof1, Emc8, Emg1, Entrep3, Ep300, Errfi1, Eva1b, Exosc6, Fam174c, Fam43a, Fastk, Fat1, Fbp1, Fbrs, Fbxl9, Fbxo4, Fcer1g, Fem1c, Fer, Fermt3, Fes, Fignl2, Flcn, Fndc9, Foxo3,
Foxp1, Foxred2, Frey1, Frs3os, Fscn3, Ftl1, Fzd6, G6pc1, Gabarap, Gabarapl1, Gadd45g, Gapdh, Garre1, Gas5, Gatad2b, Gatc, Gatm, Gba1, Gba2, Gcn1, Gdap10, Gdi1, Gdpd3, Gid8, Gigyf1,
Gjc2, Glb1l, Glce, Glyat, Gm10052, Gm10336, Gm10509, Gm10768, Gm10791, Gm11696, Gm11944, Gm12191, Gm12359, Gm14057, Gm15350, Gm15421, Gm15471, Gm15713, Gm15772, Gm16861, Gm16907, Gm16973, Gm16982, Gm19395, Gm19461,
Gm19522, Gm20337, Gm2518, Gm3086, Gm3219, Gm4285, Gm5512, Gm5617, Gm5643, Gm5901, Gm6525, Gm6548, Gm6654, Gm7367, Gm7854, Gm9079, Gm9961, Gmip, Gnl3, Golgb1, Gpkow, Gpr17, Gpr18, Gpr183, Gps2,
Gpx1, Gpx2-ps1, Gpx3, Gpx4, Gramd1b, Grina, Gsto2, H2ax, H3f3b, Hapstr1, Hcls1, Hes1, Hmces, Hnf1a, Hnrnpa0, Hnrnpa1, Hnrnpab, Hnrnph1, Hnrnpl, Hoxa5, Hoxaas3, Hoxb2, Hoxb3, Hoxb5, Hoxb6,
Hoxd8, Hras, Hsd17b8, Hsd3b7, Hsf5, Hsp90aa1, Hsp90ab1, Hspa5, Hspa8, Hus1b, Hypk, I830077J02Rik, Iah1, Ide, Ifi27, Ifit1bl1, Ik, Il18bp, Impdh2, Inmt, Ip6k2, Ipo4, Irf2bp1, Irf2bp2, Irf9,
Irx3, Itga10, Itgb1bp2, Itpripl2, Jmjd8, Jpt2, Jtb, Kap, Kazn, Kbtbd7, Kcnj13, Kcnj15, Kcnk5, Kcnk7, Kcnrg, Khdc4, Khnyn, Klf2, Klhdc8b, Klhl9, Krtcap3, Ktn1, Lag3, Lamb1, Lat,
Lcat, Lcmt2, Lcor, Lcorl, Ldha, Ldhal6b, Dld, Ldlrad1, Lgals4, Lgals6, Lhb, Lias, Lime1, Llph, Lman2, Lmln, LOC106740, Sap25, Lrrc56, Lrrk2, Lrrn4cl, Ltbr, Ly6g5b, Maf, Maf1,
Malat1, Maml2, Manf, Mapda, Marcksl1-ps4, Marveld2, Mat2a, Mbd6, Mcl1, Mcm3ap, Mcts2, Med16, Med22, Med24, Mep1a, Mettl18, Mfng, Mfsd11, Mid2, Midn, Mif4gd, Miox, Mir101a, Mir103-1, Mir103-2,
Mir106b, Mir107, Mir1192, Mir1224, Mir1249, Mir126a, Mir128-1, Mir1306, Mir133a-1, Mir135a-1, Mir140, Mir141, Mir146, Mir150, Mir15a, Mir16-1, Mir17, Mir17hg, Mir18, Mir1839, Mir1843a, Mir186, Mir1894, Mir1896, Mir1898,
Mir1902, Mir190a, Mir1930, Mir1933, Mir194-1, Mir1943, Mir1947, Mir1960, Mir1964, Mir1966, Mir196a-1, Mir1981, Mir19a, Mir19b-1, Mir1a-2, Mir1b, Mir200c, Mir207, Mir20a, Mir215, Mir218-1, Mir219a-2, Mir22, Mir221, Mir222,
Mir22hg, Mir23b, Mir24-1, Mir25, Mir26a-2, Mir26b, Mir27b, Mir29a, Mir29b-1, Mir29b-2, Mir29c, Mir302a, Mir302b, Mir302c, Mir302d, Mir3057, Mir3058, Mir3060, Mir3061, Mir3062, Mir3064, Mir3066, Mir3068, Mir3074-1, Mir3076,
Mir3082, Mir3087, Mir3094, Mir30a, Mir30b, Mir30c-1, Mir30c-2, Mir30d, Mir30e, Mir3101, Mir3103, Mir3112, Mir324, Mir328, Mir33, Mir331, Mir340, Mir343, Mir3473a, Mir3473c, Mir3473d, Mir3474, Mir350, Mir3572, Mir367,
Mir429, Mir5046, Mir5098, Mir5101, Mir5114, Mir5116, Mir5119, Mir5121, Mir5129, Mir5136, Mir546, Mir568, Mir599, Mir664, Mir671, Mir677, Mir681, Mir686, Mir687, Mir693, Mir697, Mir7-1, Mir702, Mir704, Mir706,
Mir719, Mir721, Mir761, Mir875, Mir877, Mir92-1, Mir93, Mir98, Mirlet7a-1, Mirlet7b, Mirlet7c-2, Mirlet7d, Mirlet7f-1, Mirlet7f-2, Mirlet7g, Misp, Mknk2, Mlst8, Mlx, Mgat2, Mpc1l, Mpp4, Mrpl12, Mrpl22, Mrpl3,
Mrpl51, Mrps18b, Mrps2, Mrps21, Mrps6, Mrps7, Mrs2, Msantd4, Msh4, Msmp, Mss51, Mtarc1, Mybbp1a, Myl12b, Myl6, Mylip, Myo18a, Nab2, Nap1l5, Nat14, Nat8f1, Nckipsd, Ncoa6, Ncor1, Ndufa2,
Ndufa7, Ndufaf8, Ndufb10, Ndufc1, Ndufs1, Neat1, Necab2, Nek11, Neu1, Neurl4, Nfkbia, Nkiras2, Noc4l, Nop2, Nop53, Nop56, Noxred1, Npb, Nprl2, Nr1d1, Nr1h2, Nr3c1, Sf1, Nras, Nrn1l,
Nsd2, Nsd3, Nudcd1, Nudt16l1, Nudt4, Ocel1, Omg, Id3, Osbpl7, Otub1, Ovca2, P4hb, Pabpn1, Pacs1, Particl, Pawr, Pbrm1, Pbx2, Pcbp4, Pck1, Pcyt2, Pdf, Pdzk1, Pelo, Per1,
Pex19, Pfkfb2, Pfn3, Pggt1b, Ggt1, Phb1, Phb2, Phf3, Phf5a, Phkg1, Phtf1, Phtf1os, Phyhd1, Pik3ca, Pim1, Pim3, Pip4p1, Plau, Plscr2, Pnkd, Pnldc1, Pnn, Pnrc2, Pofut4, Pold1, Polg2,
Pou3f3, Pou6f1, Ppan, Ppil6, Ppp1r10, Ppp1r15b, Ppt2, Prdx3, Prdx5, Preb, Prelid1, Proca1, Prorsd1, Prr22, Prss8, Psma4, Psmc1, Psmc3, Psmc4, Psmc6, Pspn, Ptbp1, Ptprcap, Pttg1, Pycr2,
Qars1, R3hdm2, Rab14, Rab24, Rab7, Rabggtb, Rack1, Rad23a, Ranbp6, Rasl11a, Rasl11b, Rbbp6, Rbm15b, Rbm3, Rbm34, Rbm39, Rbm3os, Rbm4, Rbm5, Rbm7, Rbm8a, Rccd1, Rdh13, Rdh5, Rep15,
Resf1, Retreg2, Rex1bd, Rfx5, Rgl1, Rgp1, Rhbdl1, Rilp, Rlf, Rnf133, Zfp36, Rnf167, Rnf181, Rnf225, Rnf40, Rogdi, Ropn1l, Rpf2, Rpl10a, Rpl11, Rpl13, Rpl13a, Rpl14, Rpl17, Rpl18,
Rpl19, Rpl22l1, Rpl23, Rpl23a, Rpl24, Rpl26, Rpl27, Rpl27a, Rpl28, Rpl3, Rpl34, Rpl34-ps1, Rpl35a, Rpl36al, Rpl37a, Rpl37rt, Rpl4, Rpl6, Rpl7, Rpl7a, Rpl8, Rpl9, Rplp0, Rplp1, Rplp2,
Rps10, Rps11, Rps12, Rps15, Rps15a, Rps18, Rps19, Rps19-ps3, Rps2, Rps20, Rps23, Rps25, Rps26, Rps27, Rps27l, Rps27rt, Rps28, Rps29, Rps3, Rps3a1, Rps4x, Rps6, Rps7, Rps8, Rps9,
Rpsa, Rpusd3, Rrp36, Rsrp1, Rtca, Rtraf, Sack1e, Sap30, Sbds, Scamp3, Scarna10, Scarna3b, Scarna6, Scarna8, Scarna9, Sco2, Scrib, Scyl1, Sdhaf2, Sdhd, Sec24c, Sephs2, Serinc3, Serpinf2, Setd1b,
Sf3a1, Sfn, Sfpq, Sfr1, Spp1, Sh3d19, Sh3rf1, Sharpin, Shmt2, Siah1b, Sik1, Sipa1, Sirt5, Sirt7, Slc23a3, Slc25a11, Slc25a2, Slc25a3, Slc25a4, Slc25a45, Slc25a5, Slc27a2, Slc27a3, Slc30a1, Slc34a1,
Slc35a4, Slc38a2, Slc39a2, Slc3a2, Slc44a4, Slc50a1, Slc5a3, Slc5a5, Slc61a1, Slx4, Smndc1, Smpd2, Smpd5, Snapc5, Snhg1, Snhg12, Snhg15, Snhg16, Snhg9, Snora15, Snora16a, Snora19, Snora20, Snora21, Snora23,
Snora28, Snora2b, Snora3, Snora30, Snora31, Snora33, Snora34, Snora36b, Snora41, Snora44, Snora52, Snora5c, Snora61, Snora62, Snora64, Snora68, Snora69, Snora74a, Snora75, Snora81, Snord100, Snord11, Snord110, Snord111, Snord12,
Snord123, Snord15a, Snord15b, Snord16a, Snord19, Snord1a, Snord1b, Snord1c, Snord2, Snord22, Snord23, Snord32a, Snord33, Snord34, Snord35a, Snord35b, Snord37, Snord38a, Snord42a, Snord42b, Snord43, Snord45b, Snord45c, Snord47, Snord49a,
Snord49b, Snord4a, Snord53, Snord55, Snord57, Snord58b, Snord61, Snord65, Snord66, Snord67, Snord68, Snord69, Snord7, Snord70, Snord71, Snord72, Snord73a, Snord73b, Snord8, Snord82, Snord83b, Snord85, Snord87, Snord88a, Snord88c,
Snord90, Snord91a, Snord92, Snord95, Snord96a, Snord99, Snrnp27, Snx17, Sorbs2os, Sord, Sox15, Sp1, Spata25, Sphk2, Spmap1, Spmip10, Sptbn1, Sra1, Srek1, Srsf2, Srsf5, Srsf6, Ssna1, Stard5, Stk16,
Stk35os1, Sumf2, Suox, Surf1, Surf2, Syce1l, Syde1, Synrg, Tada3, Taf10, Taf7, Tardbp, Tbc1d13, Tbc1d22bos, Tbrg4, Tbx10, Tbx2, Tbx6, Tbxa2r, Tcirg1, Ten1, Tepsin, Tgfb1i1, Tgfbr3l, Thoc2l,
Thoc5, Timm8b, Timp3, Tinf2, Tlcd1, Tlcd2, Tmem106a, Tmem174, Tmem176a, Tmem176b, Tmem179b, Tmem185b, Tmem200b, Tmem208, Tmem214, Tmem223, Tmem25, Tmem33, Tmem52b, Tmem81, Tmem86b, Tmem88, Tmod4, Tnfrsf25, Tomm6,
Tomm6os, Tor1aip2, Tpi1, Tprkb, Tpt1, Trappc4, Triap1, Trim28, Trim56, Trmt112, Tsr1, Tssc4, Tssk3, Tstd1, Ttc36, Tti1, Ttll10, Tusc2, Txlna, Txndc9, Txnip, Ubald2, Ubap1l, Ubb, Ubc,
Ube2c, Ube2frt, Ubfd1, Ubl4a, Ubqln4, Ubxn1, Ubxn6, Ufsp1, Unc13c, Unc13d, Uqcrc1, Usf2, Usp21, Utp4, Vamp2, Vamp3, Vamp8, Vdac2, Vps11, Vwa7, Wac, Wdr90, Wfikkn1, Wnk4, Xbp1,
Ybey, Ywhaq, Yy2, Zbtb11, Zbtb22, Zbtb37, Zc2hc1b, Zcchc9, Zdhhc6, Zeb2os, Zfas1, Zfp110, Zfp276, Zfp35, Zfp36l1, Zfp36l2, Zfp39, Zfp397, Zfp46, Zfp629, Zfp646, Zfp654, Zfp696, Zfp703, Zfp708,
Zfp715, Zfp72, Zfp740, Zfp768, Zfp784, Zfyve16, Zmat2, Zmym2, Znfx1, Zscan25
